Organism: Homo sapiens
Source: Enrichr library Jensen DISEASES Experimental 2025
Set type: genes associated with a disease
Resource: http://diseases.jensenlab.org/

Genes (597):
ABCA7, ACAD10, ADAM15, ADH1A, ADH1B, ADH1C, ADH6, ADH7, ADIPOQ, ADPRH, AKNA, ALPK2, ANAPC10, ANGPTL3, ANP32B, APOA1, APOA4, APOA5, APOC1, APOC2, APOC3, APOC4, APOE, ARHGAP31, ARHGEF18,
ARHGEF19, ARID3A, ARL15, ASCL5, ASPDH, ASTN2, ATG5, ATP13A1, ATP6V1F, ATP6V1G2, ATPAF2, ATXN2, BAD, BANP, BAZ1A, BBS12, BCAM, BCAT2, BCL2, BCL9L, BLOC1S2, BORCS8, BPTF, BRAP, BTG4,
BTNL2, BUD13, C12orf43, C17orf58, C1orf115, C1orf141, C1orf53, C2, C4A, C4B, C4orf17, C4orf51, C4orf54, C9orf78, CA11, CACNA1S, CAPSL, CAPZA2, CATSPERZ, CCDC117, CCDC88B, CCL20, CCNE2, CCR6, CD151,
CD226, CD28, CD58, CD80, CD9, CDC37, CDC42BPB, CDH6, CDHR5, CDK14, CEND1, CFAP161, CFAP20, CFB, CFD, CHEK2, CHID1, CHP2, CHUK, CILP2, CLCNKA, CLCNKB, CLDN17, CLEC16A, CLPTM1,
CNN2, CNOT3, COBLL1, COL11A2, COL27A1, CPLANE2, CPN1, CRACR2B, CSNK2A2, CTLA4, CTRL, CUX2, CWF19L1, CXCR5, CYP21A2, DAW1, DBP, DCP1A, DCST1, DCST2, DDX28, DDX39B, DDX6, DEAF1, DENND1B,
DGKQ, DLG5, DNAJC6, DNMBP, DNMT3A, DOCK7, DOK6, DPEP2, DPEP2NB, DPEP3, DPH1, DPM3, DRC3, DRD4, DRG2, DTNB, DUS2, DXO, EFNA1, EFNA3, EFNA4, EHMT2, ELANE, ELMO1, EMC10,
EPHA2, EPS8L2, ERBB2, ERLIN1, ESRRA, ETS1, EXOC3L4, EYA1, EYA2, FAM131C, FAM177A1, FBXO42, FCRL1, FCRL2, FCRL3, FCRL4, FDX2, FGF21, FGFRL1, FKBP2, FLAD1, FLNC, FNBP1, FNDC4, FOXR1,
FSTL4, FTO, FUT1, FUT2, GABRB2, GAK, GATAD2A, GATD1, GCKR, GGA3, GID4, GINS3, GLS, GMFG, GMIP, GNPDA1, GPAM, GPR137, GPR31, GRB14, GRB2, GRB7, GRIK1, GRIN3B, GRM4,
GSDMA, GSDMB, GTF3C1, GUCD1, H1-1, H1-2, H1-4, H1-6, H2AC4, H2AC6, H2BC3, H2BC4, H2BC5, H2BC6, H3C1, H4C1, H4C2, H4C3, H4C4, HAPLN4, HEMGN, HES5, HFE, HHIP, HIC1,
HK1, HKDC1, HLA-A, HLA-B, HLA-DOA, HLA-DPA1, HLA-DPB1, HLA-DQA1, HLA-DQA2, HLA-DQB2, HLA-DRA, HLA-DRB1, HLA-DRB5, HLA-G, HLX, HMGA1, HNF1A, HSCB, HSD17B11, HSD17B13, HSPA4, HSPB7, ICAM1, ICAM3, ICAM4,
ICAM5, IDE, IDUA, IFNL1, IFNL2, IFNL3, IFT172, IGSF3, IKZF3, IL12A, IL12B, IL12RB2, IL16, IL18R1, IL1R1, IL21, IL21R, IL23R, IL33R, IL36R, IL4R, IL7R, INSR, INTS10, INTS8,
IRF5, IRF7, IRF8, ITGB8, IZUMO1, JAZF1, JOSD2, JPT1, KCNC3, KCNK4, KCNMA1, KCP, KDSR, KIF11, KIF1B, KIF21B, KISS1R, KLHL8, KRTCAP2, KRTCAP3, L3MBTL3, LBH, LBHD2, LCAT, LENEP,
LENG1, LEPR, LEPROT, LGMN, LHX9, LILRA6, LILRB3, LILRB5, LMNTD2, LPAR2, LPL, LRBA, LRFN1, LRRC18, LRRC3C, LRRC4B, LRRC56, LRRC75B, LTA, LTBR, MAMSTR, MANBA, MAP3K1, MAU2, MBOAT7,
MCCD1, MED16, MEF2B, MET, MGAT5, MICAL3, MICB, MIEN1, MIF4GD, MKRN2, MKRN2OS, MMEL1, MRC1, MRPS7, MTTP, MUC1, MYBPC2, MYO15A, NAB1, NANS, NAPSA, NAT2, NCAN, NCCRP1, NDFIP1,
NDUFA13, NDUFA3, NDUFAF6, NECTIN2, NEDD4L, NELFE, NEMP2, NEU1, NFATC3, NFKB1, NFKBIL1, NR1H2, NR2C2AP, NRBP1, NSMCE2, NTN5, NUDT3, NUP85, NYAP2, OASL, ORM1, ORM2, ORMDL3, OSCAR, OVCA2,
PAK4, PANK4, PARVB, PBX4, PCCB, PDE4A, PDGFB, PEX26, PGAP3, PGD, PHETA1, PHLDB1, PHLPP1, PHRF1, PIDD1, PIWIL3, PKD2L1, PLA1A, PLCB3, PLCH2, PLCL2, PLEKHG6, PNMT, PNPLA2, PNPLA3,
PNPLA5, POGLUT1, POLD1, POLR1C, POLR2L, POLR3A, POU2AF1, PPARG, PPIF, PPM1G, PPP1R11, PPP1R14B, PPP4R4, PRDM1, PRDX5, PRKCB, PRKCD, PRM1, PRM2, PRM3, PRPF31, PRRX2, PRSS54, PRTN3, PRXL2B,
PSD3, PSKH1, PSMB10, PTGES, PTPRD, R3HDM4, RAD51B, RAF1, RARB, RASIP1, RASSF7, RAVER1, RELB, RFT1, RFXANK, RIN3, RMI2, RNF146, RNF212, RNF39, RPGRIP1L, RPL18, RPL3, RPL39L, RPLP2,
RPS24, RPS6KA4, RPS9, RSPO3, RTN4RL1, RTTN, SACK1E, SAMD3, SAMD4B, SAMM50, SCD, SCHIP1, SCNN1A, SCT, SCYGR6, SCYGR7, SCYGR8, SERBP1, SERPINA1, SERPINA10, SERPINA11, SERPINA6, SERPINA9, SH2B3, SIK3,
SLC12A4, SLC17A1, SLC17A2, SLC17A3, SLC18A1, SLC19A3, SLC24A4, SLC25A19, SLC25A22, SLC26A1, SLC39A12, SLC39A8, SLC44A4, SLC50A1, SMG6, SMIM29, SNRPD3, SOCS1, SPACA4, SPEF2, SPHK2, SPIB, SPPL3, SPRY4, SRP54,
ST6GAL1, STAG1, STARD5, STAT1, STAT4, SUGP1, SULT4A1, SUMO2, SYCN, SYN2, SYNGR1, SYT14, TAB1, TACR2, TALDO1, TARM1, TCAP, TECTB, TET2, TEX48, TFPT, TIMMDC1, TIMP4, TKT, TLL1,
TM6SF2, TMC3, TMC4, TMEM163, TMEM175, TMEM236, TMEM244, TMEM259, TMEM39A, TMEM80, TMEM9, TNFAIP2, TNFRSF14, TNFRSF1A, TNFSF11, TNFSF15, TNFSF8, TNP2, TNPO3, TNXB, TOMM40, TOR1A, TOR1B, TP53INP1, TREH,
TRIB1, TRIM10, TRIM14, TRIM15, TRIM26, TRIM31, TRIM32, TRIM38, TRIM40, TRIM46, TRMO, TRMT10A, TRMT112, TSBP1, TSEN2, TSEN34, TSPAN4, TSSK6, TTC28, TTC34, TYK2, UBLCP1, UGT3A1, UGT3A2, UPB1,
UPK2, USP20, UTP25, WDFY4, WDR18, WHR1, WHRN, XBP1, YJEFN3, YPEL5, ZBTB12, ZBTB7B, ZCCHC10, ZGLP1, ZMIZ1, ZNF101, ZNF469, ZNF512, ZNF557, ZNF827, ZPBP2, ZPR1

Gene list: LIVER DISEASE
